Disease: Calcium Oxalate Nephrolithiasis 2 with Nephrocalcinosis
Species: Homo sapiens
Database: Rat Genome Database disease ontology annotations
Description: An autosomal dominant disorder of renal function characterized by the recurrent formation of CaOx kidney stones. Caused by heterozygous mutation in the OXGR1 gene on chromosome 13q32.
Identifier: DOID:9004712
Synonyms: calcium oxalate nephrolithiasis 2 with or without nephrocalcinosis; CAON2
Parent terms: is a calcium oxalate nephrolithiasis
Evidence codes: IAGP association of genotype and phenotype

Genes annotated directly (1):
- OXGR1 (oxoglutarate receptor 1): IAGP from ClinVar; IAGP from OMIM; IAGP from ClinVar PMID:25741868
